SLC25A33 (Homo sapiens): relations recorded in MSigDB transcription factor motif sets

SLC25A33 has its expression controlled by MAX; MYC; MYCN; PAX3; ZBTB14.